externalizing
Homo sapiens, Harmonizome dataset GeneRIF Biological Term Annotations

Set type: biological term
Association: gene-biological term associations from literature-supported statements describing functions of genes
Measurement: association by literature curation

Genes (12):
ANK3, CHRM2, CHRNA3, CHRNA5, CHRNB4, COMT, DRD4, GABRA2, MAOA, NOS3, SLC6A3, SLC6A4
